spondyloepimetaphyseal dysplasia, Strudwick type
Homo sapiens, Rat Genome Database disease ontology annotations

A spondyloepimetaphyseal dysplasia that has material basis in mutations in the COL2A1 gene which results in short stature and multiple skeletal abnormalities (lordosis, scoliosis, flattened vertebrae, pectus carinatum, coxa vara, clubfoot, and abnormal epiphyses or metaphyses).

Identifier: DOID:0080028
Synonyms: dappled metaphysis syndrome; SED Strudwick; SEMDC; SEMD, Strudwick type; SEMDSTWK; SMED, Strudwick type
Parent terms: is a autosomal dominant disease; is a spondyloepimetaphyseal dysplasia; is a syndrome
Evidence codes: EXP inferred from experiment; IAGP association of genotype and phenotype

Genes annotated directly (1):
- COL2A1 (collagen type II alpha 1 chain): EXP from CTD; IAGP from ClinVar; IAGP from OMIM; 12 more
